Organism: Mus musculus
Source: MSigDB 2026.2.Mm, BioCarta pathways

Members (14):
- Acta1 (actin alpha 1, skeletal muscle)
- Apaf1 (apoptotic peptidase activating factor 1)
- Bcl2 (B cell leukemia/lymphoma 2)
- Casp3 (caspase 3)
- Casp9 (caspase 9)
- Cycs (cytochrome c, somatic)
- Daxx (Fas death domain-associated protein)
- Fas (Fas cell surface death receptor)
- Fasl (Fas ligand)
- Hspb1 (heat shock protein family B (small) member 1)
- Hspb2 (heat shock protein family B (small) member 2)
- Il1a (interleukin 1 alpha)
- Mapkapk2 (MAP kinase-activated protein kinase 2)
- Tnf (tumor necrosis factor)

Gene list: BIOCARTA_HSP27_PATHWAY
Stress Induction of HSP Regulation. Mammalian cells can respond to a variety of stresses such as heat, cold, oxidative stress, metabolic disturbance, and environmental toxins through necrotic or apoptotic cell death, while increased expression and phosphorylation of heat shock proteins such as Hsp27 can protect cells against cellular stress. Heat shock proteins commonly exhibit molecular chaperone activity and also interact with a wide variety of proteins to exert specific effects. The small heat shock protein Hsp27 exists as monomers, dimers, and oligomers in the cell, and each form has distinct activities. Oligomers are the main form of Hsp27 with molecular chaperone activity and are disrupted by phosphorylation of Hsp27 to form dimers and monomers. S-thiolation of Hsp27 on cysteine also dissociates oligomers and may provide another route of regulating the action of Hsp27 in stress. Map kinase cascades mediate Hsp27 phosphorylation. Heat stress activates the p38 kinase cascade and induces phosphorylation of Hsp27 by the downstream Map kinases Mapkapk2 and Mapkap3. Cytokines such as TNF and IL-1 can also induce Hsp27 phoshorylation through this Map kinase cascade, protecting cells in some settings against cytotoxic responses. In stressful conditions, dissociation of oligomeric Hsp27 by phosphorylation may allow lower molecular weight forms to perform other non-chaperone functions. One action of Hsp27 induced by stress is to protect cells against apoptosis and a common component of apoptotic pathways is the mitochondrial release of cytochrome c. One way that Hsp27 reduces apoptosis is by preventing the release of cytochrome c and by binding to cytochrome c in the cytosol. Downstream, Hsp27 also blocks caspase 9 activation and the subsequent activation of caspase 3, inhibiting the rest of the proteolytic caspase cascade. Yet a further role of Hsp27 in blocking apoptosis is through blocking Fas-induced apoptosis. Fas is a receptor in the TNF receptor gene family that induces apoptosis when stimulated by its cell-bound ligand, Fas-ligand. Fas induces apoptosis through two pathways, one mediated by the protein Daxx. Phosphorylated Hsp27 dimers block apoptosis by binding with Daxx and preventing downstream activation of the kinase Ask1. The interaction of Hsp27 with actin filaments may also prevent apoptosis triggered by some agents like staurosporine that damage actin. Unphosphorylated Hsp27 monomers regulate actin filament growth by binding to the end of fibers and capping them. Finally, Hsp27 appears to prevent damage to cells by reactive oxygen species (ROS), by altering the oxidative environment of the cell through induction of glutathione expression, as well as blocking apoptosis induced by ROS. Modulation of Hsp27 expression and phosphorylation may provide a useful means to alter cellular sensitivity to stress.
